ZBTB47 (Homo sapiens): relations recorded in MSigDB transcription factor motif sets

ZBTB47 has its expression controlled by AR; GTF2A1; GTF2A2; HIF1A; MYB; TFAP4; XBP1.